GO term: regulation of cell motility
Species: Sus scrofa
Database: Gene Ontology annotations
Description: Any process that modulates the frequency, rate or extent of cell motility.
Identifier: GO:2000145
Synonyms: regulation of cell locomotion; regulation of movement of a cell
Parent terms: is a regulation of locomotion; is a regulation of cellular process
Regulates: regulates cell motility
Child terms with annotated genes: regulation of cell migration (526); regulation of cilium-dependent cell motility (21); negative regulation of cell motility (155); positive regulation of cell motility (324)
Aspect: biological process
Further genes annotated only to more specific terms: 554
Evidence codes: IBA biological aspect of ancestor; IEA electronic annotation

Genes annotated directly (2):
- PEAK1 (pseudopodium enriched atypical kinase 1): involved in, IBA
- PEAK3 (PEAK family member 3): involved in, IBA

Genes annotated directly: involved in, IEA (8):
- ARHGAP18 (Rho GTPase activating protein 18)
- CRK (CRK proto-oncogene, adaptor protein)
- CCDC125 (coiled-coil domain containing 125)
- PKN2 (protein kinase N2)
- INPP5F (inositol polyphosphate-5-phosphatase F)
- ABL2 (ABL proto-oncogene 2, non-receptor tyrosine kinase)
- IGSF8 (immunoglobulin superfamily member 8)
- FES (FES proto-oncogene, tyrosine kinase)
